Gene list: glycerophospholipid metabolic process
Species: Homo sapiens
Database: Harmonizome dataset GO Biological Process Annotations 2025
Description: The chemical reactions and pathways involving glycerophospholipids, any derivative of glycerophosphate that contains at least one O-acyl, O-alkyl, or O-alkenyl group attached to the glycerol residue. (Gene Ontology, GO_0006650)
Link: http://amigo.geneontology.org/amigo/term/GO:0006650
Set type: biological process
Association: gene-biological process associations from curated gene annotations
Measurement: association by literature curation

Genes (66):
ABCA3 ABHD12 ABHD3 ABHD6 ACP6 APOA4 CETP CLN3 DGKH ENPP6 FAR1 GDE1 GDPD1 GDPD3 GPAM GPAT2 GPCPD1 GPLD1 HDHD5 IP6K3 LCAT LPIN1 OC90 PAFAH1B1 PGP
PIP5K1A PLA1A PLA2G10 PLA2G15 PLA2G1B PLA2G2A PLA2G2C PLA2G2D PLA2G2E PLA2G2F PLA2G3 PLA2G4A PLA2G4B PLA2G4C PLA2G4D PLA2G4E PLA2G4F PLA2G5 PLA2G6 PLA2G7 PLAAT1 PLCB1 PLCB2 PLCB3 PLCB4
PLCD1 PLCE1 PLCG1 PLCG2 PLCH1 PLCH2 PLCL1 PLCL2 PNPLA3 PNPLA6 PON1 PRDX5 SERINC1 SERINC5 SMPD4 SYNJ1
